# clathrin-dependent endocytosis

Organism: Candidozyma auris
Source: Gene Ontology annotations
Aspect: biological process
Evidence codes: IEA electronic annotation

An endocytosis process that begins when material is taken up into clathrin-coated pits, which then pinch off to form clathrin-coated endocytic vesicles.

Genes annotated directly: acts upstream of or within, IEA (7):
B9J08_001237, B9J08_002838, B9J08_000184, B9J08_004411, B9J08_002895, B9J08_002206, B9J08_003147

Identifier: GO:0072583
Synonyms: clathrin coated pit-dependent endocytosis; clathrin-mediated endocytosis; CME
Parent terms: is a receptor-mediated endocytosis
